# SAGA Complex (GO:0000124)

Organism: Homo sapiens
Source: Enrichr library GO Cellular Component 2026
Set type: genes annotated to a Gene Ontology cellular component
Resource: http://www.geneontology.org/

Genes (20):
ATXN7L3, ENY2, KAT2A, KAT2B, SGF29, SUPT20H, SUPT20HL1, SUPT20HL2, SUPT3H, SUPT7L, TADA1, TADA2A, TADA3, TAF10, TAF12, TAF5L, TAF6L, TAF9, TRRAP, USP22
